Organism: Caenorhabditis elegans
Source: Alliance of Genome Resources curated wild-type expression

Genes expressed here (1):
- unc-45 (UNC-45/Cro1/She4 central domain-containing protein): (Nematoda Life Stage, in situ reporter) PMID:10648570

Structure: posterior inner longitudinal muscle right
Posterior inner longitudinal male muscle
Identifier: WBbt:0003784
Parent terms: is a inner longitudinal muscle
